# hypertrophic cardiomyopathy 11

Organism: Homo sapiens
Source: Rat Genome Database disease ontology annotations
Evidence codes: EXP inferred from experiment; IAGP association of genotype and phenotype

A familial hypertrophic cardiomyopathy that has material basis in heterozygous mutation in the ACTC1 gene on chromosome 15q14.

Genes annotated directly (1):
- ACTC1 (actin alpha cardiac muscle 1): EXP from CTD; IAGP from OMIM

Identifier: DOID:0110317
Synonyms: cardiomyopathy familial hypertrophic 11; CMH11
Parent terms: is a familial hypertrophic cardiomyopathy
